# SUPHD1

Organism: Homo sapiens
Source: Harmonizome dataset CCLE Cell Line Gene Mutation Profiles
Set type: cell line
Association: gene-cell line associations by mutation of gene in cell line
Measurement: gene mutation by hybrid capture sequencing

cell line derived from haematopoietic_and_lymphoid_tissue (Cancer Cell Line Encyclopedia)

Genes (205):
BCR, MAPKAPK3, ERBB3, GLYAT, MAP3K14, STAT6, NPR1, MAP3K7, SCYL1, EDNRB, CDK3, TESK2, RPS6KB2, XPA, EPHA4, NACA, LRRC7, PRP4K, EWSR1, ADAMTS19, ROCK2, ALPK2, TOP2B, FLI1, PCM1,
CHRNA3, LRP1B, CLTCL1, JAG2, ADHFE1, PLD1, ARFGEF1, PDE4DIP, PDGFA, CDK12, LRRK2, HSP90AB1, RIF1, SMURF2, REM1, MYB, KLK7, FLCN, EGFR, ITPR1, RECQL4, ADAM6, KIT, MSH3, LRP2,
GNRH1, PHKG2, DGKB, STK31, AAK1, PIK3C2A, WNK3, TFDP1, TRRAP, MSH2, PRKAA2, ILK, GUCY2C, IGFBP5, NR1H2, ITPR2, PEX5L, CASP4, KAT6A, EIF2B5, NCKIPSD, TTN, CHUK, TNFAIP3, CASP6,
STK40, BAX, RUNX1, TTBK1, CHD1, IRF4, EP300, NEK3, TP73, ZNF384, INSR, LRP1, LATS2, PRKDC, TBX18, FNBP1, RIPK3, NUMA1, TEK, KDR, TP63, NUP210, ADAM29, FANCA, VDAC1,
HERC2, DST, TBCK, IRS1, ATF2, LAMA1, CERT1, AFDN, CDKL3, CDK7, AKT2, ZNF217, SACS, PIK3C2B, AMZ2, TMEM123, PAK5, RPS6KL1, STK38L, PPM1E, CYP2B6, PHIP, IGF1R, PREX2, PARP1,
PAPPA, PAX3, MAP3K2, EPHA3, IKZF1, THBS3, PTPRC, NEK2, PEAK1, MYD88, MYO3B, GRIA3, FN1, MAP3K11, CSNK1A1, GRK1, ANGPTL4, BTG1, MAML3, MAST3, POU5F1, MAPKBP1, RIMS2, PKN3, TRPM6,
PLK2, ELF4, YWHAQ, CARD9, SGK3, SHC1, AFF4, AGAP2-AS1, NRK, ROR2, PRDM16, MET, MAP3K1, PER1, DICER1, CNTN6, ACACA, RGL1, AKAP12, CSNK1E, CREBBP, RAD51B, SORL1, CAD, EGF,
SLC14A1, PRKD1, TLX1, BLNK, NIN, PTEN, TLN1, MAPK7, HNRNPH1, ID1, PLAG1, VPS13B, WEE1, GATA2, NCAM1, PAK2, EIF4G1, MTMR11, STK32B, RPS6KA6, TLE1, PTGS2, TACC3, OBSCN, KSR1,
ADAM28, PIK3CD, AFF1, RAPGEF2, CLK1
